Organism: Homo sapiens
Source: ChEA3 tissue library, prostate
Content: genes co-expressed with the factor in samples of this tissue

Co-expressed genes (300):
ZNF416, CFAP20, RNF113A, MRM2, FADD, BORCS8-MEF2B, GLE1, ZSWIM3, CSTF2, REXO4, PAF1, ZNF622, PYM1, GPKOW, MED27, PELO, AK1, DOLPP1, COQ9, DCTPP1, ZMYND19, ZBTB9, RPS17, R3HCC1, GSS,
NOB1, MRPL49, ZNF304, GTF2F1, BRMS1, ZNF319, MRPL58, FAM50A, PARD6A, DOHH, TMEM250, DUS2, DDX28, KDM4D, GTF2E1, SAC3D1, ZNF174, EMC9, TUBBP5, TTI2, YJU2, ALAS1, AEN, LENG1, POFUT1,
CBX8, PRPF31, UQCC4, EIPR1, ZNHIT2, PRELID1, SDHAF1, FARSA, ZNF768, MRPS34, ODAD3, PSMG3, CTD-3138B18.4, RAB1B, ZNF205, ZDHHC4, FKBPL, AAR2, NONO, NDUFA8, BNIP1, ALKBH1, ZKSCAN4, POLDIP2, SUV39H1,
EXOSC4, EIF3G, H2BC12L, NAIF1, UCK1, RAB35, ELP3, POLR1E, TACO1, LANCL2, ADRM1, ZNF668, RBM4, STIP1, YKT6, C11orf98, MRPL28, BABAM1, KARS1, ULBP3, TMEM203, HPS6, PRMT5, IK, TGFBR3L,
RCC1L, CSTF2T, KCTD5, MTA2, NOSIP, TTC1, WDR46, FAF2, ZNF845, GRPEL2, SMG8, CCNQ, ENDOG, CENPB, PSMD3, DPP3, ZNF324B, LSM1, ASF1B, MAFA, SIRT6, RPL35, MAD2L1BP, SWI5, NOP2,
EID2, WDCP, TXNL4B, ATG101, RPP25L, ZNF658, VPS18, FDXR, MKS1, RNF34, ZNF787, DDX31, DPCD, MBLAC1, RAE1, SART1, DDX49, RP11-27I1.4, CCNF, CHCHD2, FTSJ3, FXR2, SNAPC5, DHRS4, TRMT5,
PSMF1, AKIP1, NSMCE3, ZC3HC1, ATP6V1F, PDRG1, EMC8, H2AX, LAGE3, UBE2L3, CHLSN, AFG3L2, UBE2S, FAM220A, ZNF408, GPANK1, PSMC4, CENPBD1P, ZNF232, MRPL46, DOLK, CEP131, CPSF3, WDR53, RPUSD2,
PHF5A, RPL8, C18ORF21, HSPA14, ZNF628, CDC34, RRS1, SLX9, RPS5, VPS25, WDR70, MRPL36, POLR3D, CLPB, MYG1, NR2F6, STUB1, FAM86C1P, USP5, MCM2, NUDT16L1, CYREN, TSSC4, KIFBP, NAA38,
ZNF777, CIAPIN1, EIF4E2, GOT2, MAGEF1, POLR2C, USP10, THAP11, RAD23B, KATNB1, PIERCE1, RP11-423H2.1, MAPK8IP1, MAD1L1, CCNE1, SCAND1, NME2, TMED1, ZNF282, SDE2, PDAP1, MRPS2, TBCC, POLR2F, ALYREF,
RRP36, TRIAP1, CATSPERZ, AIP, OVCA2, CCT4, ZNF57, SLC39A3, EDF1, TRIM32, EIF3B, MRPL10, NDUFAF8, WDR5, DDX41, PDCD2L, PQBP1, SURF1, CDK4, ISL2, MFAP1, CDK5, CCDC137, KANSL2, CCDC51,
NDUFV2P1, SSNA1, TIGD3, PSMD2, ABCF3, ZNF256, RNF166, ZSCAN16, CDCA7L, POLR3B, SND1, MRPL9, H2BC12, POP7, NDUFV1, TSFM, THAP1, HCCS, MRM3, MRPL43, EEFSEC, RRP9, RBM42, IRX2-DT, MRPL35,
PSMD8, MPDU1, NAT14, ARL6IP4, HAUS4, STOML2, CTD-3105H18.16, MSL3B, POLR1H, CCT7, RNASEH2A, MRPL38, FAM120AOS, ACTR5, ELAC2, CCDC124, CD2BP2, GHITM, HOXC13, CLP1, EMC6, IER5L, COX10, BMS1, TRAF2

Transcription factor: ZNF79 (zinc finger protein 79)
